Organism: Canis lupus familiaris
Source: Gene Ontology annotations
Aspect: cellular component
Evidence codes: IBA biological aspect of ancestor; IEA electronic annotation

Genes annotated directly (4):
- NCBP2L: part of, IEA; IBA
- A0A8I3PC57: part of, IEA; IBA
- NCBP3: part of, IEA
- NCBP1: part of, IEA; IBA

GO term: nuclear cap binding complex
A conserved heterodimeric protein complex that binds to the 5' terminal cap structure m7G(5')ppp(5')N of nascent eukaryotic RNA polymerase II transcripts such as pre-mRNA and U snRNA. The consists of proteins known as CBP20 and CBP80, binds to cap structures in the nucleus, and is involved in pre-mRNA splicing, 3'-end formation, and RNA nuclear export.
Identifier: GO:0005846
Synonyms: nuclear CBC
Parent terms: is a RNA cap binding complex
